Gene set: PMC3130692-1471-2105-12-205-S2.DOC-0-ABL2 ABL2
Species: Homo sapiens
Database: Enrichr library Rummagene kinases
Study: PMC3130692
Set type: gene sets mined from supplementary tables of open-access papers
Resource: https://rummagene.com/

Genes (99):
ACTN4, ADAR, AHCY, AKR1B1, ANXA2, ANXA2P2, ARF6, ATP5F1B, AXIN2, BMPR1A, C1QBP, C2CD5, CAMK2D, CCNH, CDK2, CKMT1A, CKMT1B, CNBP, COPZ1, CSF1, CSNK2A2, CYB5B, DDX21, DISC1, DOK2,
DYNLRB1, EIF1B, EIF3E, EIF3M, ERH, F8, FBXW11, FYN, GCLM, GLRX5, GPI, HADHA, HNRNPD, HPRT1, IARS1, IQCH, KIT, LIMK1, LTA4H, MAP2K2, MAPK14, MELK, MOB4, MSN, MYH10,
NANS, NEK11, NPM1, NUP43, PAK4, PDCD5, PDLIM1, PFDN5, PGRMC1, PKN1, POLR1E, PPP2R1A, PRKCQ, PSMA1, PSMB6, PSMD13, PSME3, RAB1B, RAB1C, RANGAP1, RCC2, RHPN2, RHPN2P1, RPL22, RPS10,
RPS3, RUVBL2, SEC13, SF3A2, SIK2, SLK, SNRPA1, SPTBN1, SSR1, STOML2, SYK, TAOK1, TBKBP1, TGFBR1, TNIK, TPT1, TPT1P8, TSFM, TYROBP, UBE2L3, UBE2L5, UQCRC2, VHL, YARS1
